BIOCARTA_RAB_PATHWAY
Rattus norvegicus, MSigDB C2, Enrichment Map gene sets

Note: members projected from human orthologs

Genes (11):
- Rab7a (RAB7A, member RAS oncogene family)
- Rab4a (RAB4A, member RAS oncogene family)
- Rab2a (RAB2A, member RAS oncogene family)
- Rab1a (RAB1A, member RAS oncogene family)
- Rab6a (RAB6A, member RAS oncogene family)
- Rab9a (RAB9A, member RAS oncogene family)
- Rab27a (RAB27A, member RAS oncogene family)
- Acta1 (actin, alpha 1, skeletal muscle)
- Rab5a (RAB5A, member RAS oncogene family)
- Rab11a (RAB11a, member RAS oncogene family)
- Rab3a (RAB3A, member RAS oncogene family)
